NFE2L2 (Homo sapiens): relations recorded in MSigDB transcription factor motif sets

NFE2L2 controls expression of ABCA2; ABCB6; ABCD1; ABHD4; ADAM15; ADCYAP1; AKT3; ALDOA; ALS2; APBA1; ARHGAP8; ASS1; ATP1B1; ATP6V0A1; BACH1; BAG2; BAZ2A; BCL9L; BEND7; BEX2; BLMH; BLVRB; BNIP3; BRD2; BTK.
NFE2L2 controls expression of C6orf62; CAB39; CACNB2; CANX; CAPN12; CAPN6; CCDC14; CCDC186; CD44; CDC42SE1; CDH23; CELA1; CHP1; CLC; CLDN15; CLEC10A; CLEC4F; CNBP; CNTN6; COQ8B; CPNE8; CRYBA2; CRYGS; CSMD3; CSNK1G2.
NFE2L2 controls expression of DCTN2; DDX17; DMD; DRP2; DTX2; DUSP13B; EEF1A2; EIF4G1; EML3; ENO1; EPB41L1; EPHB2; ESRRG; ETV5; EXD1; F2RL2; FBXO30; FCHSD1; FGF1; FGF11; FGF12; FGF9; FLNC; FOXN1; FRMD4A.
NFE2L2 controls expression of FTSJ3; GADD45G; GALNS; GAPDH; GAS2L1; GAST; GK; GPR21; GPX2 [PMID 22546375]; GSE1; GTF2A1; H3-3B; HEXIM1; HOXA3; HSP90AB1 [PMID 23023193]; HSPA9; HSPG2; IDS; IL10 [PMID 22736252]; IL6 [PMID 19608869, 22493042, 22736252]; INHA; IPO13; ITM2B; ITPKC; JOSD1.
NFE2L2 controls expression of KBTBD8; KCNA2; KCND1; KCNH3; KIF5A; KRT33B; KRT36; LAMA3; LAMC1; LGI3; LIMK1; LIN54; LINC02908; LMO4; LOXL4; LRP1; LRP1B; LRRFIP2; LYSMD2; MACO1; MAP2K1; MAPRE3; MASP1; MAST1; MAST2.
NFE2L2 controls expression of MCF2; MDFI; METTL2A; METTL2B; MGST1; MIA2; MIDEAS; MINK1; MIR22HG; MLLT11; MMP19; MMRN2; MNT; MRPL32; MSTN; MYH14; NDRG2; NECAB3; NOG; NOL4L; NOTCH4; NR1D1; NR5A1; NRN1L; NRXN2.
NFE2L2 controls expression of NUAK1; NUDT10; NUDT11; OGG1; OLAH; PAFAH1B1; PAGR1; PDE4D; PDZRN4; PER2; PFN2; PHLDA2; PIAS1; PITPNC1; PKN3; PLEC; PLEKHH3; PPP1R9B; PPP2R2B; PPP2R2C; PPP4R4; PRDM1; PRR7; PRX; PSMA2.
NFE2L2 controls expression of PSMA3; PSMC5; PSMD1; PSMD12; PSMD2; PSMD4; PSMD7; PSME4; RAB5IF; RAB6A; RABEP1; RAN; RARG; RB1CC1; RBBP7; RBM39; RDH5; RGS2; RHOH; ROM1; RTN3; S1PR1; SEC24D; SEL1L3; SFXN5.
NFE2L2 controls expression of SH3BGRL2; SKP1; SLC11A1; SLC16A6; SLC26A1; SLC38A2; SMAD6; SMPX; SNCG; SOBP; SOST; SPTA1; SPTBN4; SQSTM1 [PMID 20452972, 27393035, 28125038, 31781319, 32111854, 32284348 and 1 more]; SRPX2; SYNPO; SYT2; SYTL1; TBL1X; TBL1Y; TBXAS1; TEX19; TFAP4; TFEC; TFPI2.
NFE2L2 controls expression of TGIF1; TIAL1; TLL1; TMEM151A; TNRC6C; TNXB; TOMM70; TREX1; TTC1; TUBA1C; TUBA4A; TUBA4B; TUBB; TXNRD1 [PMID 12506115, 17234762, 19710929, 20460467, 21402726, 22036727 and 4 more]; UBE2L3; UBXN4; UCHL1; UNKL; USP13; USP14; VCP; VPS26A; WBP4; WDR81; WNT2.
NFE2L2 controls expression of XPOT; YIF1A; YWHAG; ZC2HC1C; ZFHX4; ZIC1; ZIC4.
NFE2L2 has its expression controlled by CEBPA; CEBPB; DDIT3 [PMID 25568320]; FOXO4; HNF1A; NR2F2; PPARA; SOX5; STAT5A; STAT6.